Disease: Freckles
Species: Homo sapiens
Database: DisGeNET, all sources
UMLS: C0016689
Class: Finding

Score 0.3 or more (1):
- ALDH2 (aldehyde dehydrogenase 2 family member)

Score 0.1 to 0.3 (44):
BRAF, CDH3, CDK4, CDKN2A, CDKN2B, ERCC8, DDB2, ERCC2, ERCC3, ERCC4, ERCC5, ERCC6, FANCA, HPS1, IRF4, EIF6, KIT, MC1R, MGMT, MITF, NBN, NF1, GPR143, OCA2, PPP1CB,
PRKAR1A, PTPN11, RAF1, MAP3K7, TERT, TRIO, TYR, TYRP1, XPA, XPC, BAP1, TP63, ABCB6, POT1, SOX18, TERF2IP, BNC2, UVSSA, ACD
